Organism: Homo sapiens
Source: Probes & Drugs

Targets (9):
- ADRB2 (adrenoceptor beta 2): cellular pActivity 5.42
- CCKBR (cholecystokinin B receptor): biochemical pActivity 6.61; cellular pActivity 7.29
- TSPO (translocator protein): biochemical pActivity 5.48
- OPRM1 (opioid receptor mu 1): biochemical pActivity 5.0
- FFAR4 (free fatty acid receptor 4): cellular pActivity 5.36
- GLP1R (glucagon like peptide 1 receptor): cellular pActivity 5.49
- CCKAR (cholecystokinin A receptor): biochemical pActivity 6.57
- OPRK1 (opioid receptor kappa 1): biochemical pActivity 5.0
- OPRD1 (opioid receptor delta 1): biochemical pActivity 5.0

Compound: devazepide
